GO term: tRNA-specific adenosine deaminase activity
Species: Aspergillus nidulans FGSC A4
Database: Gene Ontology annotations
Description: Catalysis of the reaction: adenosine + H2O = inosine + NH4+, in a tRNA molecule.
Identifier: GO:0008251
Synonyms: tRNA-adenosine deaminase activity
Parent terms: is a adenosine deaminase activity; is a catalytic activity, acting on a tRNA
Child terms with annotated genes: tRNA-specific adenosine-37 deaminase activity (1)
Aspect: molecular function
Evidence codes: IEA electronic annotation

Genes annotated directly (1):
- ANIA_04093 (tRNA-specific adenosine deaminase): enables, IEA
